Organism: Rattus norvegicus
Source: Rat Genome Database disease ontology annotations
Evidence codes: ISO sequence orthology

Genes annotated directly (12):
- Epcam (epithelial cell adhesion molecule): ISO from CTD PMID:19098912; ISO from ClinVar PMID:20683652
- Pms2 (PMS1 homolog 2, mismatch repair system component): ISO from ClinVar PMID:10479499; ISO from ClinVar PMID:16472587
- Ctsa (cathepsin A): ISO from ClinVar PMID:25741868
- Palb2 (partner and localizer of BRCA2): ISO from ClinVar PMID:25741868
- Msh2 (mutS homolog 2): ISO from OMIM; ISO from ClinVar PMID:10023327; ISO from ClinVar PMID:10080150; 24 more
- Mlh1 (mutL homolog 1): ISO from ClinVar PMID:08808596; ISO from ClinVar PMID:10037723; ISO from ClinVar PMID:23354634; 4 more
- Mutyh (mutY DNA glycosylase): ISO from ClinVar PMID:11818965
- Lrrfip2 (LRR binding FLII interacting protein 2): ISO from ClinVar PMID:21785361
- Chek2 (checkpoint kinase 2): ISO from ClinVar
- Msh6 (mutS homolog 6): ISO from ClinVar PMID:10348829; ISO from ClinVar PMID:11153917; ISO from ClinVar PMID:14974087
- Atm (ATM serine/threonine kinase): ISO from ClinVar PMID:25741868
- Pms1 (PMS1 homolog 1, mismatch repair system component): ISO from CTD; ISO from ClinVar PMID:25741868

Disease: Lynch syndrome 1
A Lynch syndrome that has material basis in heterozygous mutations in the MSH2 gene on chromosome 2p21-p16.
Identifier: DOID:0070271
Synonyms: COCA 1; COCA1; Colon cancer, familial nonpolyposis, type 1; FCC1; hereditary non-polyposis colon cancer type 1; hereditary nonpolyposis colorectal cancer, type 1
Parent terms: is a Lynch syndrome
